# Plod2

Organism: Mus musculus
Source: miEAA, miRTarBase mature

microRNAs (2):
- mmu-miR-124-3p
- mmu-miR-24-3p
